Gene set: PMC3334963 F8
Species: Homo sapiens
Database: Enrichr library PFOCR Pathways 2023
Study: PMC3334963
Set type: genes read from a pathway figure of a published paper
Resource: https://pfocr.wikipathways.org/

Genes (13):
APIP, APP, CASP10, CASP2, CASP9, CIT, FAIM2, FAS, GHITM, IRAK4, PTEN, TRADD, TRAF2
